GO term: positive regulation of caveolin-mediated endocytosis
Species: Homo sapiens
Database: Gene Ontology annotations
Description: Any process that activates or increases the frequency, rate or extent of caveolin-mediated endocytosis.
Identifier: GO:2001288
Synonyms: positive regulation of caveolae-dependent endocytosis; positive regulation of caveolae-mediated endocytosis; positive regulation of caveolin-dependent endocytosis
Parent terms: is a positive regulation of endocytosis; is a regulation of caveolin-mediated endocytosis
Regulates: positively regulates caveolin-mediated endocytosis
Aspect: biological process
Evidence codes: IEA electronic annotation; ISS sequence or structural similarity

Genes annotated directly (4):
- NEDD4L (NEDD4 like E3 ubiquitin protein ligase): involved in, ISS (has input UniProtKB:O08962; occurs in regular ventricular cardiac myocyte) PMID:22879586
- CAV3 (caveolin 3): involved in, IEA
- ITSN1 (intersectin 1): involved in, IEA
- CLN3 (CLN3 lysosomal/endosomal transmembrane protein, battenin): involved in, ISS; IEA
